Organism: Homo sapiens
Source: Harmonizome dataset PFOCR Pathway Figure Associations 2024
Set type: pathway
Association: protein-pathway associations extracted from figures in published literature
Measurement: association by literature curation

Genes (12):
- BAD (BCL2 associated agonist of cell death)
- CD36 (CD36 molecule (CD36 blood group))
- CHAD (chondroadherin)
- DMP1 (dentin matrix acidic phosphoprotein 1)
- DSP (desmoplakin)
- FYN (FYN proto-oncogene, Src family tyrosine kinase)
- NPAT (nuclear protein, coactivator of histone transcription)
- PTEN (phosphatase and tensin homolog)
- RHOD (ras homolog family member D)
- SHE (Src homology 2 domain containing E)
- VASP (vasodilator stimulated phosphoprotein)
- VWF (von Willebrand factor)

Gene set: PMC11050207__F5
Significantly altered KEGG pathways in LAPST vs (Pathway Figure Optical Character Recognition, )
Study: PMC11050207
Link: https://pfocr.wikipathways.org/figures/PMC11050207__F5.html
